differentiating neuroblastoma
Homo sapiens, Harmonizome dataset DISEASES Text-mining Gene-Disease Association Evidence Scores

Set type: disease
Association: gene-disease associations from automated text-mining of biomedical literature
Measurement: association by text-mining

Genes (43):
- MAP1B (microtubule associated protein 1B)
- ASCL1 (achaete-scute family bHLH transcription factor 1)
- MAP3K10 (mitogen-activated protein kinase kinase kinase 10)
- MYCN (MYCN proto-oncogene, bHLH transcription factor)
- MAP3K13 (mitogen-activated protein kinase kinase kinase 13)
- CELF2 (CUGBP Elav-like family member 2)
- RNPEP (arginyl aminopeptidase)
- POU4F2 (POU class 4 homeobox 2)
- MAP3K12 (mitogen-activated protein kinase kinase kinase 12)
- NTRK2 (neurotrophic receptor tyrosine kinase 2)
- MAP2 (microtubule associated protein 2)
- CDC20 (cell division cycle 20)
- PTK2B (protein tyrosine kinase 2 beta)
- CELF1 (CUGBP Elav-like family member 1)
- NEFH (neurofilament heavy chain)
- ACHE (acetylcholinesterase (Yt blood group))
- ID3 (inhibitor of DNA binding 3)
- TCF4 (transcription factor 4)
- SYN1 (synapsin I)
- CDKN1A (cyclin dependent kinase inhibitor 1A)
- RTN4 (reticulon 4)
- ID2 (inhibitor of DNA binding 2)
- E2F3 (E2F transcription factor 3)
- NRDC (nardilysin convertase)
- HAND2 (heart and neural crest derivatives expressed 2)
- TUBA1A (tubulin alpha 1a)
- MAF (MAF bZIP transcription factor)
- RUNX3 (RUNX family transcription factor 3)
- ID1 (inhibitor of DNA binding 1)
- CSN1S1 (casein alpha s1)
- MDM2 (MDM2 proto-oncogene)
- DDC (dopa decarboxylase)
- ELP1 (elongator acetyltransferase complex subunit 1)
- NCAM1 (neural cell adhesion molecule 1)
- MAP4 (microtubule associated protein 4)
- NT5E (5'-nucleotidase ecto)
- COIL (coilin)
- NTS (neurotensin)
- ODC1 (ornithine decarboxylase 1)
- CHAT (choline O-acetyltransferase)
- NES (nestin)
- SYP (synaptophysin)
- DVL1 (dishevelled segment polarity protein 1)
